Organism: Homo sapiens
Source: DISEASES (Jensen lab), knowledge channel; confidence from 1 to 5

Genes annotated directly (2):
- DYNC1H1 (dynein cytoplasmic 1 heavy chain 1): confidence 5, MedlinePlus
- BICD2 (BICD cargo adaptor 2): confidence 5, MedlinePlus

Term: spinal muscular atrophy with lower extremity predominant
A spinal muscular atrophy that has material basis in autosomal dominant inheritance and is characterized by muscle weakness and wasting in the lower limbs, most affecting the thigh muscles.
Identifier: DOID:0070348
Synonyms: spinal muscular atrophy with lower extremity predominance; spinal muscular atrophy with predominant lower extremity
Parent terms: is a autosomal dominant disease; is a spinal muscular atrophy; is a Nervous System Heredodegenerative Disorders
